Set: KCNA10
Species: Homo sapiens
Database: Enrichr library BioPlex 2017
Set type: proteins that physically interact with the named protein or belong to its complex
Resource: http://bioplex.hms.harvard.edu/

Genes (16):
B3GALT6, CASP3, CHSY1, CKAP4, EXTL2, GAPDHS, GOLM1, KCNAB2, LEMD2, LTAP1, MINDY1, NAT14, REEP1, REEP4, SLC12A9, SLMAP
